Gene set: MP_INCREASED_CIRCULATING_INSULIN_LEVEL
Species: Mus musculus
Database: MSigDB 2026.2.Mm, Mammalian Phenotype Ontology
Description: greater than normal levels of insulin in blood
Exact source: MP:0002079

Members (270):
Nnat, Adamts15, Kmt2e, Irs1, Fstl3, Kcnb1, Crebbp, Socs2, Alkbh7, Stx4a, Pcbd1, Slc39a8, C5ar2, Iapp, Anxa1, Tub, Sik1, Hadh, Ces2a, Kcnh6, Sik2, Dbh, Sim1, Spryd3, Elk1,
Cyp19a1, Ankrd10, Insr, Bcar3, Ccl2, Plin1, Hadha, Men1, Tlr5, Prdx3, Pold3, Ppp1r3c, Farsa, Pparg, Slc27a5, Ralgapa1, Dnajc3, Lgals12, Ghrl, Pyy, Wdr13, Dusp3, Psg27, Abhd6, Ankrd26,
Pik3ca, Pias2, Sec61b, Kdm3a, Glis3, Ankhd1, Baiap2l1, Gck, Mrap2, Otp, Gnas, Foxo1, Ppara, Wdfy2, Glt8d2, Cacna1f, Abcg2, Ctf1, Jmjd7, Mc3r, Fabp2, Ffar4, Irs2, Trappc9, Thra,
Txndc5, Arid3a, C1qtnf1, Gt(ROSA)26Sor, Adcyap1r1, Adipor2, Gast, Alms1, Gpbar1, Ncoa2, Npffr2, Aida, Kbtbd2, Prxl2a, Eif2d, Lipe, Sfxn3, Asf1a, Cpe, Khk, Gucy2c, Npy1r, Ppa1, Dpp4, Oca2,
Cartpt, Usp1, Nucks1, Pcsk2, Ldlr, Ppp2r2a, Prkab2, Tcf20, Agpat2, Ccar2, Fgf21, Prlh, Pvr, Gpr61, Atf4, Brs3, Ntrk2, Nmu, a, 2010003K11Rik, Nudcd3, Acacb, Slc2a8, Mlxipl, Bscl2,
Adgrb1, Npy6r, Atxn2, Fbf1, Cpt1c, Igfbp3, Wdr37, Dhtkd1, Gnao1, Slc25a4, Ppy, Pdk4, Ffar3, Mss51, Pdpk1, Adipoq, Dcx, Adipor1, Npbwr1, Snap25, Palb2, Pdzd2, Bbs4, Il1r1, Pgr,
Bad, Oprm1, Hrh3, mt-Tl1, Exosc8, Sphkap, Abhd15, Eepd1, Rabl2, Foxk2, Alg2, Agtrap, Zeb1, Casp4, Hint2, Lcmt1, Gpr45, Lcn2, Adcy9, Tyk2, Larp4b, Ceacam2, Lepr, Trappc10, Acad12,
Sst, Slc5a10, Stim1, Ccpg1, Igf1, Tsc22d3, Tbl1xr1, Prdx5, Fam3b, Tnfaip3, Gng7, Kmt2b, Pcsk1, Rps6ka3, Ghrhr, Ptgs2, Terf2ip, Stoml2, Cog3, Angptl6, Pepd, Alx3, Cd248, Prox1, Nacad,
Mapk13, Lep, Bdnf, Ndufb9, Wrn, Tbc1d1, Pik3c2g, Gpr101, Otud3, Hdc, Trarg1, Cavin1, Ehmt2, Adra1b, Brd2, Or12d17, Ffar2, Tmem163, Plet1, Ces1g, Mir184, Gckr, Pik3c2a, Plaat3, Pde3b,
Pik3r1, Selenbp1, Osmr, Htr2c, C1qtnf9, Lipa, Adcyap1, Ninj2, Ipo7, Akr1b7, Wdtc1, Prlhr, Lpin1, Crtc1, Arfgef3, Cav1, Gm26330, Mc4r, Nos3, Herc1, Lmna, Adra2a, Aqp7, Gpr26, Arnt2,
Appl1, Bnip3, Lmod3, Npy5r, Enho, Rbmx, Neil1, Prkd1, Slc2a4, Pomc, Dnajc5g, Celf4, Trpc4ap, Trp53inp1, Ide, Sirt3, Akt2, Tnks, Phpt1, Cxcr1
